Set: NAV2-AS3
Species: Homo sapiens
Database: Enrichr library lncHUB lncRNA Co-Expression
Set type: genes whose expression correlates most with the named gene across public RNA-seq samples
Resource: https://amp.pharm.mssm.edu/lnchub/

Genes (100):
ACTR3C, ADAM20, ANKRD36C, ANO5, AP5M1, ARHGAP5, ARHGEF12, ARL6, ATP6V0A4, ATP6V0D2, ATP6V1A, BLTP1, BRWD1, BSND, C11orf65, CAPS2, CC2D2B, CHD2, CHIC1, CLCNKB, CLNK, CMTM4, CPEB4, CPLANE1, DMAC2L,
DMRT2, DNAJB14, ERCC6L2, EXPH5, FAM184B, FBXL17, FOXI1, GABARAPL1, GPR22, GPR52, HAPSTR1, JMY, KIAA0825, KIAA1328, KIF21A, KLHL3, KRABD5, LIN7C, LRP2BP, MBD5, MINDY2, MKLN1, MOB1B, MON2, NF1,
NFAT5, NOTCH2NLA, NR3C2, OR10AD1, PIK3C2A, PLEKHA3, POU5F2, PPM1A, PTGER3, PTPN4, PURA, RALGAPA1, RGPD5, RGPD6, SCAPER, SHOC1, SLC16A7, SLC30A9, SLC4A1, SLC5A3, SLC9C1, SMAD2, SNX13, SPMIP2, SYNE1,
TAS2R13, TAS2R30, TBC1D14, TBC1D24, TBCEL, THSD7A, TMEM161B, TMEM213, TRAPPC6B, TRIM2, UBE2QL1, VPS13C, WDR74, WFDC13, YAF2, ZBTB20, ZBTB37, ZC3H6, ZDHHC21, ZNF483, ZNF484, ZNF493, ZNF540, ZNF678, ZNF780B
